Organism: Schizosaccharomyces pombe
Source: Gene Ontology annotations
Aspect: molecular function
Evidence codes: IBA biological aspect of ancestor; IEA electronic annotation; IMP mutant phenotype; ISS sequence or structural similarity

Genes annotated directly (5):
- pfa3 (palmitoyltransferase Pfa3): enables, IEA; ISS; IBA
- pfa5 (palmitoyltransferase Pfa5): enables, IEA; IBA
- swf1 (palmitoyltransferase Swf1): enables, IEA; IBA
- erf2 (palmitoyltransferase Erf2): enables, IMP (happens during mitotic cell cycle; has input ras1) PMID:23843742; IMP (happens during meiotic cell cycle; has input ras1) PMID:23843742; IMP (happens during meiotic cell cycle; has input rho3) PMID:23843742; IEA; 1 more
- akr1 (palmitoyltransferase Akr1): enables, IMP (has input tht1; part of protein targeting to membrane) PMID:36650056; IEA

GO term: protein-cysteine S-palmitoyltransferase activity
Catalysis of the transfer of a palmitoyl (systematic name, hexadecanoyl) group to a sulfur atom on the cysteine of a protein molecule, in the reaction hexadecanoyl-CoA + L-cysteinyl-[protein] = CoA + S-hexadecanoyl-L-cysteinyl-[protein].
Identifier: GO:0019706
Parent terms: is a palmitoyltransferase activity; is a protein-cysteine S-acyltransferase activity
